Mycn (Mycn proto-oncogene, bHLH transcription factor)
Mus musculus, RegNetwork

Targets (2291):
1110002L01Rik, 1110015O18Rik, 1110038B12Rik, 1600020E01Rik, 1700001G11Rik, 1700001L05Rik, 1700016G22Rik, 1700022E09Rik, 1700028E10Rik, 1700030K09Rik, 1700064M15Rik, 1700069L16Rik, 1700084E18Rik, 1700110C19Rik, 1700113A16Rik, 1810009A15Rik, 1810012K16Rik, 1810014B01Rik, 1810055G02Rik, 2010320M18Rik, 2210408F21Rik, 2310010J17Rik, 2310033P09Rik, 2310040G24Rik, 2310057M21Rik,
2310061I04Rik, 2410002F23Rik, 2410003L11Rik, 2500004C02Rik, 2610020C07Rik, 2610318N02Rik, 2700049A03Rik, 2700099C18Rik, 3000002C10Rik, 3110056K07Rik, 3830408C21Rik, 4831426I19Rik, 4831440E17Rik, 4833417C18Rik, 4930405A21Rik, 4930413G21Rik, 4930447C04Rik, 4930455D15Rik, 4930483O08Rik, 4930520O04Rik, 4930525D18Rik, 4930556M19Rik, 4930563E22Rik, 4930581F22Rik, 4930583K01Rik,
4933417D19Rik, 4933433G15Rik, 5730408K05Rik, 5730420D15Rik, 6230400D17Rik, 6820431F20Rik, 9030404E10Rik, 9230114K14Rik, 9330133O14Rik, 9330159M07Rik, 9430037G07Rik, 9930014A18Rik, A430005L14Rik, A530013C23Rik, A530088E08Rik, A930007I19Rik, A930024E05Rik, AA388235, AA415398, Aacs, Aars1, Aasdhppt, Aatf, Abcc10, Abce1,
Abcf2, Abhd1, Abhd10, Abhd11, Abhd14a, Abhd14b, Abhd17b, Abhd17c, Abl2, Acad11, Acadvl, Acap3, Acbd7, Acox1, Acp5, Acsf2, Acsl5, Adamts6, Adcy3, Adgrl1, Adh5, Adhfe1, Adissp, Adk, Adnp,
Ado, Adpgk, Adprh, Aen, Aff2, Afg2b, Agap3, Ago2, Ago3, Agpat5, Ahctf1, AI118078, AI316807, AI462493, AI506816, AI837181, Aida, Aimp2, Ak4, Akap1, Akap11, Akap19, Akip1, Akt1s1, Alad,
Aldh18a1, Aldoa, Alg3, Alg8, Alkbh1, Alkbh2, Alpl, Amd1, Amd2, Amer1, Ampd2, Anapc15, Angptl4, Ankmy2, Ankrd12, Ankrd28, Anln, Anp32b, Anxa6, Ap1b1, Ap2b1, Ap2m1, Ap3m1, Apba3, Apex1,
Appbp2os, Aprt, Arf6, Arhgap35, Arhgdia, Arid1a, Arid4a, Arih1, Ark2c, Arl3, Armc6, Armcx2, Armcx4, Arpc5l, Arrb2, Arsg, Arv1, Asb7, Asic1, Asphd1, Aspscr1, Ass1, Astl, Asxl1, Asxl2,
Atad3a, Atad3aos, Atcay, Atf1, Atf4, Atf5, Atf6, Atf7, Atg14, Atg16l1, Atg5, Atic, Atm, Atosb, Atp13a3, Atp1a1, Atp5f1e, Atp5if1, Atp5mc1, Atp5mc2, Atp5pb, Atp6v0d1, Atp6v0e, Atp6v1a, Atp6v1f,
Atpaf2, Atpsckmt, Atxn2, Aurka, Aurkb, AV051173, Avpi1, AW549877, B130034C11Rik, B230217O12Rik, B3galnt2, B3galt6, B3gnt7, B4galt2, B930059L03Rik, Bag4, Banf1, Bap1, Bax, BC004004, BC024978, BC025920, BC027231, BC030307, BC030500,
BC031781, BC048355, BC048403, BC048644, BC052040, BC065397, BC067068, BC088983, BC089491, Bcap29, Bcat1, Bckdha, Bcl11b, Bcl7b, Bcl7c, Bend3, Birc6, Bkgd, Bmp2k, Bmp6, Bnip1, Bnip3, Bola1, Bola2, Bora,
Brat1, Brd10, Brd2, Brme1, Brox, Bsg, Btbd8, Btbd9, Btf3l4, Btk, Bub1b, Bzw2, C030006K11Rik, C030037D09Rik, C130036L24Rik, C1qbp, C1qtnf2, C230096C10Rik, C2cd4a, C78339, C80913, C87436, Cacnb1, Cad, Cadps2,
Cahm, Calhm6, Calm3, Calr, Calr3, Camk2g, Camk2n2, Camkk1, Camkv, Cand1, Canx, Casp9, Castor1, Catsperd, Cbln1os, Cbr1, Cbx3, Cbx5, Cbx7, Cc2d1a, Cc2d1b, Ccar1, Ccdc107, Ccdc116, Ccdc125,
Ccdc126, Ccdc146, Ccdc191, Ccdc47, Ccdc59, Ccdc6, Ccdc86, Ccdc88c, Ccdc9, Ccdc92, Ccl2, Ccnd1, Ccnd3, Ccne1, Ccne2, Ccnl1, Ccnl2, Cct2, Cct3, Cct8, Cd164, Cd37, Cd63, Cdc34, Cdca2,
Cdca7, Cdca7l, Cdk1, Cdk4, Cdk5rap3, Cdk7, Cdk8, Cdkl3, Cdkn2a, Cdt1, Cdv3, Ceacam1, Cecr2, Celf1, Celsr3, Cenpb, Cenpp, Cenpu, Cep120, Cep295, Cep41, Cep43, Cep57, Cep95, Cers2,
Cers5, Cers6, Cetn3, Cfap20, Cfap298, Cfap57, Cfdp1, Cfl1, Cgn, Chac1, Chchd1, Chchd10, Chchd2l2, Chchd7, Chd7, Chek1, Chlsn, Chrm1, Chrm2, Chrnb1, Chtf8, Ciapin1, Ciart, Cib1, Cimip1,
Cimip4, Cipc, Cisd2, Cited2, Ckap2, Clcn2, Clcn3, Clcn6, Cldn18, Clhc1, Clk4, Clns1a, Clpp, Clrn2, Cltc, Cluh, Clybl, Cmss1, Cmtm7, Cmtm8, Cnnm1, Cnot4, Cnppd1, Cnpy2, Cnpy3,
Cnst, Cntnap1, Coa7, Cog4, Cog5, Comt, Comtd1, Cops7a, Cpeb2, Cpxm1, Crabp2, Crat, Creb5, Crebrf, Crisp2, Crlf1, Cse1l, Csk, Cstf1, Ctbp2, Ctdp1, Ctf1, Cth, Ctif, Ctrl,
Ctsd, Ctsf, Ctsl, Cul5, Cux2, Cyp20a1, Cyp51, D16Ertd472e, D430019H16Rik, D8Ertd738e, D930048N14Rik, Dancr, Dars1, Dazap1, Dbil5, Dbp, Dcaf11, Dcaf13, Dcaf8, Dchs1, Dcph1, Dctd, Dctpp1, Ddit3, Ddrgk1,
Ddx18, Ddx19b, Ddx21, Ddx31, Ddx39a, Ddx5, Ddx55, Dennd2d, Derl3, Dgcr8, Dhx15, Dhx33, Dhx35, Diaph1, Dimt1, Dipk1b, Dis3, Dkc1, Dleu7, Dlg1, Dlgap4, Dll4, Dlx3, Dmac2, Dmac2l,
Dnaaf10, Dnaaf19, Dnajb14, Dnajb5, Dnajb9, Dnajc1, Dnajc13, Dnajc16, Dnajc2, Dnajc8, Dnase1l2, Dnmt3a, Dohh, Dolk, Dop1a, Dpagt1, Dph1, Dph3, Dph6, Dpp8, Dpy19l1, Dpy19l3, Dr1, Draxin, Drg2,
Dtd1, Dtl, Dtwd2, Dtymk, Duox2, Dus4l, Dusp12, Dusp15, Dusp2, Dym, Dync2i2, Dynlt2a2, Dynlt2a3, Dyrk1b, Dyrk2, E030018B13Rik, E130304I02Rik, E130317F20Rik, E530011L22Rik, Ears2, Ebna1bp2, Ece2, Eci1, Eda2r, Eef1b2,
Eef1e1, Eef2, Eef2k, Efcab8, Eftud2, Egln2, Ehd1, Ehmt2, Eif1, Eif1a, Eif1ad, Eif1b, Eif2b4, Eif2s3x, Eif3a, Eif3b, Eif3e, Eif3j1, Eif3j2, Eif3m, Eif4a1, Eif4b, Eif4ebp1, Eif4enif1, Eif4g1,
Eif4h, Eif5a, Eif5b, Elavl3, Elavl4, Elk4, Ell2, Elovl6, Emg1, Emp3, Enc1, Eno3, Enoph1, Enpp5, Enthd1, Entpd6, Epb41, Epb41l4b, Epc1, Epo, Epop, Eprs1, Eps15l1, Ercc6, Ercc6l2,
Ercc8, Ergic1, Erich4, Ermard, Ermardl1, Ermardl2, Espl1, Espn, Esrp2, Esrra, EU599041, Evc, Evc2, Ewsr1, Exosc2, Exosc5, Exosc7, Extl2, Ezr, F930015N05Rik, Faap20, Faap24, Fabp3, Faf1, Fam117a,
Fam162a, Fam168b, Fam169a, Fam178b, Fam185a, Fam187a, Fam217b, Fam228b, Fam229a, Fam3c, Fam76b, Fancf, Farsb, Fasn, Fastk, Fastkd2, Fastkd3, Fastkd5, Fbl, Fbn2, Fbxl3, Fbxl5, Fbxl8, Fbxo16, Fbxo27,
Fbxo30, Fbxo32, Fbxo33, Fbxo46, Fbxo8, Fchsd2, Fdx2, Fgf6, Fhip2a, Fip1l1, Fjx1, Fkbp10, Fkbp11, Fkbp6, Flcn, Fntb, Foxa3, Foxj3, Foxn2, Foxo3, Foxp4, Foxred2, Fpgs, Fras1, Frat2,
Frmd4a, Fsaf1, Fscn2, Fxn, Fzd3, G3bp1, G6pc3, Gabarap, Gabra1, Galnt9, Gamt, Gapdh, Gar1, Gart, Gas5, Gatad2a, Gbx2, Gclc, Gcsh, Gdap2, Gdf9, Gdpgp1, Gemin4, Gemin7, Get4,
Gfod1, Gfpt1, Gga2, Ggnbp1, Gid4, Gin1, Git1, Gjc1, Glb1, Gli2, Gls2, Glt1d1, Glud1, Gm10052, Gm10406, Gm10578, Gm12191, Gm12992, Gm13034, Gm13363, Gm14169, Gm15408, Gm15545, Gm16853, Gm17762,
Gm17801, Gm19705, Gm20199, Gm2093, Gm3002, Gm38431, Gm4285, Gm4890, Gm5113, Gm5424, Gm5512, Gm5643, Gm6277, Gm6793, Gm9958, Gmfb, Gnas, Gnasas1, Gnb1, Gnl1, Gnl3, Gnpat, Gnpda1, Gnptg, Golim4,
Got1, Got2, Gpalpp1, Gpatch4, Gpc2, Gpd1, Gpd1l, Gpha2, Gpm6b, Gpr68, Gpsm2, Gpt2, Gpx1, Grin2a, Grwd1, Gsto1, Gstt2, Gsx2, Gtf2a1, Gtf2f2, Gtf2h1, Gtf2ird2, Gtf3a, Gtf3c4, Gtf3c6,
Gtpbp10, Gtpbp2, Gtpbp6, Guk1, H2-DMa, H2-K2, H2ac4, H2ac8, H2az1, H2bc11, H2bc12, H2bc13, H2bc14, H2bc15, H2bc22, H2bc23, H2bc24, H2bc3, H2bc7, Hacl2, Hapstr1, Hat1, Hdac2, Hdgf, Hdlbp,
Helq, Hemk2, Hepacam2, Herpud2, Hes1, Hes6, Hexa, Hgh1, Hic2, Hif3a, Hilpda, Hint1, Hira, Hk2, Hlx, Hmga1, Hmga1b, Hmgn1, Hmgn2, Hmmr, Hmox1, Hnrnpa0, Hnrnpa1, Hnrnpa3, Hnrnpab,
Hnrnpd, Hnrnpdl, Hnrnpf, Hnrnph3, Hnrnpk, Hnrnpl, Hnrnpr, Hook2, Hormad1, Hoxaas3, Hoxd1, Hpcal4, Hpdl, Hps3, Hps5, Hrh3, Hs3st3a1, Hsf2bp, Hsp90aa1, Hsp90ab1, Hspa4, Hspa8, Hspa9, Hspbap1, Hspd1,
Hspe1, Hspg2, Hyal2, Hyou1, Iars1, Icam1, Icam5, Ice2, Idh3g, Idua, Ier2, Ier5l, Ifi30, Ifrd1, Ifrd2, Igf1r, Igf2bp1, Igf2r, Igfbp2, Igfbp3, Igsf9, Il4i1b, Ilf3, Ilk, Immp2l,
Imp3, Impa2, Impdh1, Impdh2, Inf2, Ing5, Inhbe, Ino80, Insig1, Ints12, Ints5, Ipo11, Ipo13, Ipo4, Ipo5, Ipo7, Iqce, Iqgap2, Irak1bp1, Irx1, Isoc1, Isy1, Itfg2, Itpr3, Itsn1,
Itsn2, Ivns1abp, Jade1, Jmjd6, Jmy, Josd1, Jpt2, Junb, Kat14, Kat6a, Katnbl1, Kbtbd2, Kbtbd3, Kcmf1, Kcna7, Kcnk5, Kctd15, Kctd9, Kdm1a, Kdm3a, Kdm4c, Kdm5b, Kdm6b, Khdrbs1, Kif2a,
Kifc3, Kirrel3, Kit, Klf10, Klf11, Klf15, Klf16, Klf4, Klf9, Klhdc4, Klhl17, Klhl21, Klhl28, Kmt2c, Kmt5b, Knop1, Kpna2, Kpnb1, Krt78, Krtcap2, Krtcap3, L3mbtl2, Lactb2, Lamp1, Lamtor1,
Lap3, Laptm4a, Large2, Larp1, Larp7, Lcorl, Lcp1, Ldha, Lemd2, Lgalsl, Lig1, Lig3, Lins1, Lipt2, Lmbrd2, Lmnb1, LOC100504608, Lonp1, Lpin3, Lpxn, Lrba, Lrg1, Lrp3, Lrpprc, Lrrc24,
Lrrc40, Lrrc58, Lrrc73, Lrrc8a, Lrsam1, Lsm12, Lsm2, Lsm4, Ltb4r1, Ltbp4, Ltv1, Luc7l3, Lyar, Lypd6, Lypla1, Macf1, Maco1, Macrod1, Mael, Mafa, Mafg, Magi1, Mak16, Mal2, Manf,
Map1s, Map3k20, Mapk1ip1l, Mapk6, Marchf8, Marchf9, Mars2, Mat2a, Matcap1, Matr3, Max, Maz, Mbd3, Mbd6, Mblac2, Mbtd1, Mcm2, Mcm8, Mcoln1, Mcph1, Mcrip1, Mcrip2, Mdh2, Mdm2, Mdn1,
Me2, Med11, Med17, Med31, Mef2d, Megf11, Megf8, Mepce, Metap1, Metap1d, Mettl1, Mettl21a, Mettl23, Mettl3, Mettl4, Mettl8, Mex3a, Mex3c, Mfsd1, Mfsd11, Mfsd6, Mga, Mgat2, Mgme1, Mgmt,
Micos13, Mif, Mif4gd, Mims1, Mink1, Mir1306, Mir130a, Mir130b, Mir142, Mir17, Mir17hg, Mir18, Mir1893, Mir1899, Mir1901, Mir1938, Mir1942, Mir1946b, Mir1949, Mir1960, Mir1962, Mir1963, Mir1967, Mir1983, Mir19a,
Mir19b-1, Mir20a, Mir21b, Mir26a-1, Mir28b, Mir301b, Mir3057, Mir3083, Mir3089, Mir3091, Mir3096, Mir3096b, Mir320, Mir339, Mir345, Mir3473b, Mir3473e, Mir3961, Mir5121, Mir5124a, Mir5124b, Mir5128, Mir5136, Mir6244, Mir6358,
Mir6367, Mir6380, Mir6397, Mir6411, Mir6412, Mir6413, Mir6420, Mir688, Mir707, Mir762, Mir770, Mir9-2, Mir92-1, Mirlet7i, Mix23, Mknk1, Mll2, Mllt1, Mlxip, Mm2pr, Mmp14, mmu-let-7a-1-3p, mmu-let-7a-5p, mmu-let-7d-3p, mmu-let-7d-5p,
mmu-let-7f-1-3p, mmu-let-7f-5p, mmu-let-7i-3p, mmu-let-7i-5p, mmu-miR-124-3p, mmu-miR-124-5p, mmu-miR-1249-3p, mmu-miR-1249-5p, mmu-miR-1251-3p, mmu-miR-1251-5p, mmu-miR-1306-3p, mmu-miR-1306-5p, mmu-miR-130a-3p, mmu-miR-130a-5p, mmu-miR-130b-3p, mmu-miR-130b-5p, mmu-miR-138-2-3p, mmu-miR-138-5p, mmu-miR-141-3p, mmu-miR-141-5p, mmu-miR-142-3p, mmu-miR-142-5p, mmu-miR-143-3p, mmu-miR-143-5p, mmu-miR-145a-3p,
mmu-miR-145a-5p, mmu-miR-17-3p, mmu-miR-17-5p, mmu-miR-181c-3p, mmu-miR-181c-5p, mmu-miR-181d-3p, mmu-miR-181d-5p, mmu-miR-182-3p, mmu-miR-182-5p, mmu-miR-183-3p, mmu-miR-183-5p, mmu-miR-1897-3p, mmu-miR-1897-5p, mmu-miR-18a-3p, mmu-miR-18a-5p, mmu-miR-1934-3p, mmu-miR-1934-5p, mmu-miR-195a-3p, mmu-miR-195a-5p, mmu-miR-1968-3p, mmu-miR-1968-5p, mmu-miR-19a-3p, mmu-miR-19a-5p, mmu-miR-19b-1-5p, mmu-miR-19b-3p,
mmu-miR-200c-3p, mmu-miR-200c-5p, mmu-miR-20a-3p, mmu-miR-20a-5p, mmu-miR-26a-1-3p, mmu-miR-26a-5p, mmu-miR-29a-3p, mmu-miR-29a-5p, mmu-miR-301b-3p, mmu-miR-301b-5p, mmu-miR-3057-3p, mmu-miR-3057-5p, mmu-miR-3058-3p, mmu-miR-3058-5p, mmu-miR-3083-3p, mmu-miR-3083-5p, mmu-miR-3089-3p, mmu-miR-3089-5p, mmu-miR-3091-3p, mmu-miR-3091-5p, mmu-miR-3093-3p, mmu-miR-3093-5p, mmu-miR-3096a-3p, mmu-miR-3096a-5p, mmu-miR-3096b-3p,
mmu-miR-3096b-5p, mmu-miR-3098-3p, mmu-miR-3098-5p, mmu-miR-30e-3p, mmu-miR-30e-5p, mmu-miR-31-3p, mmu-miR-31-5p, mmu-miR-320-3p, mmu-miR-320-5p, mmu-miR-331-3p, mmu-miR-331-5p, mmu-miR-338-3p, mmu-miR-338-5p, mmu-miR-339-3p, mmu-miR-339-5p, mmu-miR-340-3p, mmu-miR-340-5p, mmu-miR-344d-3-5p, mmu-miR-344d-3p, mmu-miR-345-3p, mmu-miR-345-5p, mmu-miR-3471, mmu-miR-374b-3p, mmu-miR-374b-5p, mmu-miR-421-3p,
mmu-miR-421-5p, mmu-miR-449a-3p, mmu-miR-449a-5p, mmu-miR-449b, mmu-miR-449c-3p, mmu-miR-449c-5p, mmu-miR-486-3p, mmu-miR-486-5p, mmu-miR-497-3p, mmu-miR-497-5p, mmu-miR-5107-3p, mmu-miR-5107-5p, mmu-miR-5117-3p, mmu-miR-5117-5p, mmu-miR-5619-3p, mmu-miR-5619-5p, mmu-miR-5620-3p, mmu-miR-5620-5p, mmu-miR-5626-3p, mmu-miR-5626-5p, mmu-miR-5627-3p, mmu-miR-5627-5p, mmu-miR-574-3p, mmu-miR-574-5p, mmu-miR-592-3p,
mmu-miR-592-5p, mmu-miR-770-3p, mmu-miR-770-5p, mmu-miR-802-3p, mmu-miR-802-5p, mmu-miR-9-3p, mmu-miR-9-5p, mmu-miR-92a-1-5p, mmu-miR-92a-3p, mmu-miR-96-3p, mmu-miR-96-5p, Mnd1, Mnt, Mob1b, Mon1a, Morc2a, Mri1, Mrm1, Mrpl13, Mrpl23, Mrpl36, Mrpl39, Mrpl40, Mrpl51, Mrpl52,
Mrpl54, Mrps18c, Mrto4, Msh4, Msi2, Msl2, Msn, Msra, Msto1, Mt2, Mtbp, Mtch1, Mtdh, Mterf3, Mtf1, Mtg1, Mthfd1, Mthfd1l, Mthfd2, Mthfr, Mtif2, Mtln, Mtrr, Mtss1, Mttp,
Mtus1, Mtx3, Mxd3, Mxd4, Mybbp1a, Mybphl, Myl7, Mymx, Myo19, Myo5a, N4bp3, Naa15, Naa25, Naa50, Nadk, Naf1, Nagpa, Nanos1, Nap1l1, Napepld, Nat10, Nat8f1, Nbn, Ncor1, Ndufa7,
Ndufaf2, Ndufaf4, Ndufaf6, Ndufb2, Ndufs1, Ndufs6, Nectin1, Nefh, Neil2, Nek8, Nfatc2, Nfe2l2, Nfix, Nfkbia, Nfrkb, Nfx1, Nhlrc1, Niban3, Nifk, Nkain1, Nkx2-2, Nkx6-3, Nle1, Nmd3, Nme1,
Nme2, Nmral1, Nnt, Noc2l, Noc3l, Noc4l, Nol11, Nol12, Nol4l, Nol6, Nol8, Nol9, Nomo1, Nop16, Nop2, Nop56, Nop58, Nopchap1, Nphp1, Npm1, Nptn, Nr1d1, Nr1d2, Nr2c2ap, Nr2f1os,
Nr2f2, Nr2f6, Nr4a2, Nradd, Nras, Nrp, Nsd1, Nsf, Nt5c, Nt5c3, Nt5dc3, Ntpcr, Nucleolin, Nudcd2, Nudcd3, Nudt19, Nudt3, Nudt6, Nudt9, Nufip1, Nup153, Nup188, Nup205, Nup210, Nup42,
Nup50, Nup54, Nup62, Nup93, Nupr1, Nxph1, Oaf, Oasl1, Ocel1, Odad3, Odad4, Odc1, Ogdhl, Ola1, Orc1, Osbpl1a, Oser1, Osgep, Otub1, Otud4, Otulin, Ovol1, Oxnad1, P2rx3, P4hb,
Pa2g4, Pabpc1, Pabpc4, Paics, Pakap, Pals2, Papola, Parl, Parp1, Particl, Patz1, Pax6os1, Paxip1, Pbld2, Pbrm1, Pcbp1, Pcdhb1, Pcdhga10, Pcdhga11, Pcdhga12, Pcdhga4, Pcdhga5, Pced1a, Pcid2, Pcolce2,
Pcp2, Pcx, Pcyt2, Pdap1, Pdcd11, Pdcd2l, Pde4a, Pdf, Pdia4, Pdia5, Pdk2, Pdp2, Pds5b, Pdss1, Pdxk, Pecr, Pelp1, Pes1, Pet117, Pex12, Pex39, Pfkfb3, Pfkl, Pfn1, Pfn2,
Pgam1, Pgcka1, Pgd, Pgghg, Pgls, Pgm2l1, Pgrmc2, Phc3, Phf20, Phf23, Phf7, Phip, Phospho1, Pibf1, Picalm, Pidd1, Piezo1, Pigg, Pigl, Pigp, Pigw, Pigyl, Pim3, Pin1, Pink1,
Pip4p1, Pisd-ps1, Pisd-ps2, Pkm, Pkn1, Pkn3, Pla2g6, Plagl1, Platr10, Plaur, Pld6, Plekhh3, Plekhj1, Plin5, Plpp4, Plscr3, Pltp, Plxna3, Pmf1, Pmm2, Pms2, Pnldc1, Pno1, Pofut4, Pogk,
Poglut1, Poglut3, Poldip2, Pole, Polh, Poli, Polr1a, Polr1b, Polr1d, Polr1g, Polr2h, Polr2j, Polr2l, Polr3a, Polr3d, Polr3e, Polr3g, Polr3h, Pomt1, Pop1, Pou2f1, Pou3f1, Pou4f1, Ppa1, Ppat,
Ppia, Ppib, Ppid, Ppip5k2, Ppm1a, Ppp1r13l, Ppp1r14b, Ppp1r15b, Ppp1r3d, Ppp1r3e, Ppp3r1, Pprc1, Prc1, Prdm5, Prdm6, Prdx1, Prdx2, Prdx4, Prdx5, Prdx6, Prelid3a, Prkag2, Prkcsh, Prkd2, Prmt1,
Prmt3, Prmt7, Prodh, Prorsd1, Prpf19, Prpf3, Prpf38a, Prr3, Prr7, Prrt2, Psma8, Psmc2, Psme3, Psme3ip1, Pspc1, Ptbp1, Ptcra, Ptdss1, Ptdss2, Pten, Ptges3, Ptma, Ptp4a1, Ptp4a2, Ptp4a3,
Ptpa, Ptpn2, Ptprs, Ptrhd1, Pts, Ptx4, Puf60, Pus1, Pus7, Pusl1, Pvr, Pvt1, Pwp1, Pwp2, Pxmp2, Pycr3, Qdpr, Qki, Qrich1, Qtgal, Qtrt1, Qtrt2, Rab10os, Rab21, Rab3gap2,
Rabep1, Rad50, Rad9a, Rai14, Ramac, Ramp2, Ran, Ranbp1, Ranbp2, Rangap1, Rangrf, Rapgef4, Rassf3, Raver1, Rbbp4, Rbbp6, Rbck1, Rbm15b, Rbm3, Rbm38, Rbm3os, Rbm4, Rbm43, Rbm48, Rbmxl2,
Rcbtb1, Rcc1, Rcc1l, Rchy1, Rcl1, Rcor2, Rdh10, Reep3, Rela, Rell2, Repin1, Rerg, Retreg2, Rev1, Rex1bd, Rexo2, Rfc1, Rfesd, Rfx5, Rgs19, Rgs7, Rhbdd3, Rheb, Rhobtb1, Rhof,
Ric1, Rida, Rint1, Riok2, Riox2, Rmi1, Rmi2, Rmnd1, Rn4.5s, Rn45s, Rnf145, Rnf151, Rnf227, Rnf4, Rnf44, Rnh1, Rnu11, Rpf2, Rpia, Rpl10l, Rpl12, Rpl13, Rpl13a, Rpl14, Rpl19,
Rpl21, Rpl22, Rpl23, Rpl23a, Rpl27a, Rpl28, Rpl30, Rpl34, Rpl34-ps1, Rpl35, Rpl36, Rpl38, Rpl8, Rplp0, Rplp1, Rplp2, Rpn1, Rpp25, Rpp38, Rps10, Rps11, Rps12, Rps15a, Rps19, Rps2,
Rps20, Rps21, Rps23, Rps24, Rps27a, Rps28, Rps29, Rps4l, Rps8, Rps9, Rpsa, Rpusd4, Rragb, Rragc, Rrn3, Rrp15, Rrp8, Rrs1, Rsad1, Rsl24d1, Rspo2, Rspry1, Rtbdn, Rtn4, Rtn4rl1,
Ruvbl1, Rybp, S1pr2, Sae1, Samd4, Sap25, Sapcd2, Sars2, Sav1, Saysd1, Sbk1, Sbno1, Sc5d, Scap, Scd2, Scfd2, Sco2, Scrt2, Sdad1, Sdf4, Sec24a, Sec24c, Sec61a1, Sec62, Secisbp2,
Seh1l, Selenos, Sema7a, Senp3, Senp8, Sephs2, Septin11, Septin2, Septin3, Serbp1, Serf2, Serpine2, Set, Setd1a, Setd4, Setd5, Sf3b3, Sfxn2, Sgf29, Sgms1, Sgms1os1, Sgsm2, Sgtb, Sh3kbp1, Shh,
Shmt1, Shmt2, Siah2, Sigmar1, Sim2, Sin3a, Sinhcaf, Slc10a7, Slc12a5, Slc12a6, Slc12a8, Slc12a9, Slc16a1, Slc16a6, Slc17a2, Slc19a1, Slc19a2, Slc20a1, Slc20a2, Slc25a1, Slc25a15, Slc25a28, Slc25a29, Slc25a32, Slc25a33,
Slc25a39, Slc26a2, Slc29a1, Slc2a13, Slc30a7, Slc33a1, Slc35b2, Slc35e1, Slc35e4, Slc35f2, Slc35h1, Slc38a1, Slc38a2, Slc38a7, Slc38a9, Slc39a14, Slc39a8, Slc3a2, Slc43a1, Slc46a1, Slc49a4, Slc60a2-ps2, Slc61a1, Slc6a15, Slc72a1,
Slc75a1, Slc7a1, Slc7a2, Slc7a5, Slc7a6, Slc7a6os, Slc9a2, Slc9a8, Slco5a1, Slf2, Slirp, Smad3, Smarca4, Smarca5, Smarcad1, Smarcc1, Smarcd2, Smarce1, Smg1, Smg9, Smim17, Smim45, Smndc1, Smpdl3b, Smtnl1,
Snai1, Snapin, Snd1, Snhg15, Snhg20, Snhg26, Snhg4, Snhg5, Snhg9, Snora21, Snora26, Snora3, Snora33, Snora41, Snora52, Snora62, Snora64, Snora65, Snora74a, Snora78, Snord100, Snord104, Snord110, Snord17, Snord19,
Snord32a, Snord33, Snord34, Snord35a, Snord35b, Snord37, Snord38a, Snord42a, Snord42b, Snord47, Snord4a, Snord52, Snord55, Snord57, Snord66, Snord68, Snord69, Snord82, Snord88a, Snord88c, Snord93, Snrnp35, Snrpa, Sntb2, Snu13,
Snx14, Snx18, Snx5, Snx8, Socs2, Socs5, Sod1, Sod2, Son, Sos1, Sox11, Sox12, Sox2, Sox8, Sp9, Spdyaos, Spint2, Spmip1, Spout1, Sppl2b, Sppl3, Spryd4, Srd5a1, Srfbp1, Srgap2,
Srm, Srpra, Srrm2, Srsf2, Srsf3, Srsf6, Ss18, Ssb, Ssbp4, Ssmem1, Ssr1, Ssr4, Ssrp1, St3gal1, St3gal3, Stag3, Stat3, Stau1, Stc2, Stk26, Stk31, Stk40, Stmn1, Stmn4, Strap,
Stt3b, Stx4a, Styx, Suclg2, Sugp2, Sulf2, Sumo2, Sumo3, Sun2, Supt16, Supt7l, Supv3l1, Surf1, Surf2, Suz12, Sybu, Syce1, Syce1l, Syce2, Sypl2, Syt5, Syt8, Tac4, Tada2a, Taf12,
Taf1c, Taf1d, Taf4b, Taf5l, Taf8, Tafa4, Tagap1, Tapt1, Tardbp, Tars1, Tas1r1, Tasp1, Tbc1d15, Tbc1d17, Tbc1d7, Tbcel, Tbk1, Tbkbp1, Tbl1x, Tbl1xr1, Tbl2, Tbrg1, Tbx15, Tbx2, Tcam1,
Tcerg1, Tcof1, Tcte3, Tdh, Tdrd12, Tef, Tefm, Telo2, Ten1, Tent4a, Terf2, Tesk2, Tesmin, Tet2, Tex10, Tfap4, Tfb2m, Tfdp1, Tfrc, Tgfb1i1, Thada, Thap11, Thap12, Thap4, Thap6,
Thoc1, Thrap3, Tial1, Ticrr, Timm10, Timm50, Timm9, Tkt, Tlcd1, Tle3, Tle6, Tlnrd1, Tma16, Tmc6, Tmc8, Tmco1, Tmed10, Tmed7, Tmeff2, Tmem108, Tmem109, Tmem11, Tmem120b, Tmem131l, Tmem169,
Tmem17, Tmem185b, Tmem186, Tmem203, Tmem209, Tmem222, Tmem238, Tmem245, Tmem256, Tmem268, Tmem97, Tmppe, Tmub1, Tnfrsf21, Tnks2, Tnpo1, Tnpo2, Tnrc6c, Tob2, Togaram1, Tom1, Tomm20, Tomm5, Tomm70a, Tomt,
Top1, Topors, Tor1aip1, Tor1aip2, Tor1b, Tpp2, Tpra1, Tpst1, Tra2b, Trappc10, Trappc9, Trib1, Trim25, Trim27, Trim28, Trim37, Trim44, Trim50, Trim65, Trim71, Trip13, Trmo, Trmt10a, Trmt10c, Trmt11,
Trmt112, Trmt2a, Trmt6, Trmt61a, Trp53, Trp53cor1, Trp53inp1, Trpc4ap, Trpm7, Tsacc, Tsc22d1, Tsen2, Tsfm, Tspan4, Tsr1, Tsr2, Tsr3, Ttc13, Ttc3, Ttc34, Ttpal, Tuba1b, Tug1, Twist1, Twnk,
Txlna, Txn2, Txndc12, Txndc5, Txndc9, Txnrd2, Tyms, Tysnd1, Tzmp1, U2af2, U2surp, Uba1, Uba52, Ubald1, Ubap2, Ubc, Ube2c, Ube2d-ps, Ube2i, Ube2k, Ube2q1, Ube2q2, Ube3c, Ube3d, Ubfd1,
Ubl4a, Ubl5, Ubn1, Ubox5, Ubr5, Ubxn4, Uchl1, Uchl3, Uck2, Uhrf1, Unc45b, Uncx, Ung, Uqcc6, Uqcrq, Urb2, Urgcp, Use1, Usp1, Usp16, Usp2, Usp27x, Usp28, Usp35, Usp36,
Usp4, Usp6nl, Utp18, Utp20, Utp25, Utp4, Vapa, Vars1, Vav2, Vcp, Vdac1, Vdac2, Vgf, Vkorc1l1, Vps16, Vps18, Vps29, Vps33a, Vps50, Vps52, Vsnl1, Vwa2, Wapl, Washc2, Washc4,
Wdfy1, Wdr24, Wdr36, Wdr4, Wdr43, Wdr5, Wdr55, Wdr62, Wdr77, Wdr89, Wee1, Wipf2, Wnt3, Wrap53, Wrnip1, Wtap, Wwp2, Xab2, Xkr5, Xkr8, Xpo4, Xpo5, Xpot, Xrcc5, Xrn2,
Yae1d1, Yap1, Yars1, Yars2, Ybx1, Ybx3, Ydjc, Yeats2, Ythdf1, Yy1, Zbed3, Zbed5-ps, Zbtb1, Zbtb11, Zbtb21, Zbtb25, Zbtb35, Zbtb37, Zbtb40, Zbtb44, Zbtb46, Zbtb47, Zbtb49, Zbtb8os, Zc3h15,
Zc3h18, Zc3h4, Zc3h6, Zc3hav1l, Zcchc7, Zcwpw1, Zdhhc3, Zfp1004, Zfp1005, Zfp119a, Zfp146, Zfp202, Zfp207, Zfp260, Zfp292, Zfp296, Zfp36l2, Zfp423, Zfp428, Zfp451, Zfp462, Zfp507, Zfp53, Zfp566, Zfp62,
Zfp623, Zfp639, Zfp771, Zfp783, Zfp81, Zfp936, Zfr2, Zgrf1, Zmym6, Znhit6, Znrf2, Zranb2, Zscan25, Zswim8, Zwilch, Zzz3
